Organism: Homo sapiens
Source: Rat Genome Database disease ontology annotations
Evidence codes: IAGP association of genotype and phenotype

Genes annotated directly (1):
- GAD1 (glutamate decarboxylase 1): IAGP from ClinVar; IAGP from OMIM; IAGP from ClinVar PMID:25741868

Disease: developmental and epileptic encephalopathy 89
A developmental and epileptic encephalopathy characterized by onset in the first days or months of life of seizures, profound global developmental delay with impaired intellectual development, absent speech, axial hypotonia, and spastic quadriparesis that has material basis in homozygous or compound heterozygous mutation in the GAD1 gene on chromosome 2q31.1.
Identifier: DOID:0112223
Synonyms: DEE89; early infantile epileptic encephalopathy 89
Parent terms: is a early infantile epileptic encephalopathy; is a autosomal recessive disease; is a developmental and epileptic encephalopathy
